Organism: Homo sapiens
Source: DGIdb

Targets (11):
- CASP3 (caspase 3): DTC
- SENP7 (SUMO specific peptidase 7): DTC
- ATXN2 (ataxin 2): DTC
- SENP8 (SUMO peptidase family member, NEDD8 specific): DTC
- NFE2L2 (NFE2 like bZIP transcription factor 2): DTC
- GMNN (geminin DNA replication inhibitor): DTC
- HTT (huntingtin): DTC
- SENP6 (SUMO specific peptidase 6): DTC
- TARDBP (TAR DNA binding protein): DTC
- IDH1 (isocitrate dehydrogenase (NADP(+)) 1): DTC
- SMAD3 (SMAD family member 3): DTC

Compound: GNF-PF-5151
